Transcription factor: ZNF316 (zinc finger protein 316)
Species: Homo sapiens
Database: ChEA3 tissue library, innate immunity
Content: genes co-expressed with the factor in samples of this tissue

Co-expressed genes (300):
LONRF3 RP11-120K18.3 USF2 SHB ITGAX SLC26A11 HIC2 LIMK1 PPP1R37 RGCC TBC1D2 CSTB FGR MAFK VAC14 MRAS NPC1 SH3BP5 CTSD TOLLIP PRXL2B GUSB PLXNA1 FBP1 ATP1A1
RIOX1 MAPK13 MATK KLF16 SACK1G COL8A2 LRFN4 PDXK SLC49A3 DHX34 GDF15 CLCN7 SLC15A3 BAG3 ATP6AP1 MCOLN3 SERINC2 FABP3 AP5B1 ADCY3 MYO9B HTRA4 IPO13 ZNF787 GM2A
PLEKHM2 SPNS1 PIP5K1C DBH SLC29A3 LYSET COPRS RTN4R GGA1 CIRSR KIAA0930 VAT1 GATAD2A TMEM259 PRSS41 MAFF ATP6V0D2 TNFRSF14 FAM89B ITPK1 DYNLT4 E2F6 SDF4 PURB CTNS
LGALS3 HSD3B7 PGAP6 TOMM40 PER3 DAGLA STK40 IRAK1 RALGDS ZNF646 NUMB SLC25A33 SMG5 MAP7D1 MCOLN1 KRT4 VPS37C BAHD1 CEBPB EFHD2 TEKTIP1 SLC9A1 NAGLU SLC38A12 STX18
AXIN1 BTBD6 INF2 ATP6V1B2 SMPD1 AGAP3 CSF1 FLCN UAP1L1 M1AP MAP3K11 SLC66A1 TFEB NACC1 SARDH KCNAB2 STX4 TDRD9 PLEKHM1 CACTIN MFSD12 FERMT3 USP36 GLA CD63
KRT79 RRP1 KCMF1 RHBDF1 REXO1 NRIP3 BCAP31 STX3 ATP6V0C DEXI STARD8 PPARG LAMP1 SH3BP2 RP5-903E17.2 PPP2R2D HS3ST2 NAB2 PHLDA3 CLN8 FIZ1 SLC28A3 CYP27A1 PPRC1 DVL1
CD276 VEGFB MPND TRAF3 RFX1 BEND3P2 WBP2 DCSTAMP ANKRD63 HMGXB3 MGAT4B ZNF598 AP3D1 PRKAG2 VPS18 ESRRA OSGIN1 CTDNEP1 PPIF AQP5 ZNF865 FAM20C MAPKAP1 ACP5 PHRF1
MED15 GBA1 RFNG TESK1 RHOQ ILRUN BRI3 FTL AC069257.6 HPCAL1 DLST EML3 APOC1 JUN PCYT1A KRT8P12 LDLRAP1 FLNA RP11-309L24.4 SRC PWWP2B SLC8B1 PIEZO1 PPP2R5A AVPI1
ARAP1 TBC1D20 VPS37B ZNF697 PI4KAP2 MNMIP1 RP13-77O11.11 SH2B2 TXNDC11 CLIP4 SORBS3 SLC10A3 SEPTIN9 PLK3 HSF1 UBAP1 ARL8A PEX14 G6PD MAP2K7 SCAF1 MROH1 AF001550.9 ZNF202 DPP7
GPR150 KIF1C RAB7A BCL2L2 RP5-991C6.2 ANXA11 DOT1L RUSC2 SLC16A6 SQSTM1 KCNJ5-AS1 GPNMB SLC19A2 ZFYVE16 MGLL ZNF668 PSAP FBRS ICOSLG ASPHD1 GTPBP6 ST3GAL6 DUSP29 RAB20 SPI1
EGR2 TM4SF19-DYNLT2B ARHGDIA CLUH RAPGEF1 GAA MGAT1 ASIC3 RAB1A HEXA GALNS MICE TXNRD1 SGTA ETF1 ZNF219 OTUB2 GSK3A ATP6V1H AC000078.5 TMEM63A SLC6A6 ATOSB ABCD1 GCHFR
ANKRD29 RP11-153F5.3 ATP6V0A1 TFRC SUPT6H DUS1L CHST11 ZBTB7A PI4K2A ACTN1 TTLL4 PHAF1 ACSL5 ABHD16B RP11-740D6.3 AQP12B CTSZ MCRIP2 EMP1 CHCHD10 NCOR2 PPP1R12C MAFG AC098828.3 ADORA2B
